# regulation of defense response to virus by host (GO:0050691)

Organism: Rattus norvegicus
Source: miEAA, GO Annotations indirect mature

microRNAs (1):
- rno-miR-203a-3p
